# Anti-Cell Proliferation(Hwang Etal Bjc2007)

Organism: Homo sapiens
Source: miEAA, TAM Function precursor

microRNAs (8):
- hsa-let-7b
- hsa-let-7c
- hsa-let-7d
- hsa-let-7e
- hsa-let-7g
- hsa-let-7i
- hsa-mir-15a
- hsa-mir-98
